Disease: Stargardt disease
Species: Homo sapiens
Database: Rat Genome Database disease ontology annotations
Description: An age related macular degeneration that is characterized by progressive vision loss usually to the point of legal blindness.
Identifier: DOID:0050817
Synonyms: juvenile macular degeneration; Stargardt's disease; Stargardt macular degeneration; STGD
Parent terms: is a age related macular degeneration
Child terms with annotated genes: Stargardt disease 3 (3); Stargardt disease 4 (1); Stargardt disease 5 (1); Stargardt disease 1 (6)
Evidence codes: EXP inferred from experiment; IAGP association of genotype and phenotype; ISS sequence or structural similarity

Genes annotated directly (18):
- ABCA4 (ATP binding cassette subfamily A member 4): EXP from CTD; IAGP from ClinVar; IAGP from ClinVar PMID:10090887; 51 more
- ABCB4 (ATP binding cassette subfamily B member 4): IAGP from ClinVar PMID:19467940
- BEST1 (bestrophin 1): IAGP from ClinVar PMID:10854112; IAGP from ClinVar PMID:28492532; IAGP from ClinVar PMID:30718709
- CNGB3 (cyclic nucleotide gated channel subunit beta 3): IAGP from ClinVar; IAGP from ClinVar PMID:15712225; IAGP from ClinVar PMID:25741868; 1 more
- COL2A1 (collagen type II alpha 1 chain): IAGP from ClinVar PMID:16752401
- CRB1 (crumbs cell polarity complex component 1): IAGP from ClinVar
- CRX (cone-rod homeobox): IAGP from ClinVar PMID:30718709
- ELAC2 (elaC ribonuclease Z 2): IAGP from ClinVar PMID:28492532
- ELOVL4 (ELOVL fatty acid elongase 4): IAGP from ClinVar PMID:28492532; ISS from MouseDO
- FLVCR1 (FLVCR choline and heme transporter 1): IAGP from ClinVar PMID:30718709
- LOC126805794: IAGP from ClinVar PMID:18285826
- LRIT3 (leucine rich repeat, Ig-like and transmembrane domains 3): IAGP from ClinVar PMID:27428514
- PROM1 (prominin 1): IAGP from ClinVar PMID:10205271; IAGP from ClinVar PMID:17605048; IAGP from ClinVar PMID:28492532
- PRPH2 (peripherin 2): IAGP from ClinVar PMID:10627133; IAGP from ClinVar PMID:11139241; IAGP from ClinVar PMID:11934323; 2 more
- RP1L1 (RP1 like 1): IAGP from ClinVar PMID:25741868
- RP2 (RP2 activator of ARL3 GTPase): IAGP from ClinVar PMID:25741868
- SKI (SKI proto-oncogene): IAGP from ClinVar PMID:25326637
- SNRNP200 (small nuclear ribonucleoprotein U5 subunit 200): IAGP from ClinVar PMID:30718709

Further genes annotated to more specific terms (2):
FGFR1, RDH8
